Organism: Mus musculus
Source: miEAA, GO Annotations indirect mature

microRNAs (9):
- mmu-miR-466o-3p
- mmu-miR-185-5p
- mmu-miR-363-5p
- mmu-miR-882
- mmu-miR-466f-3p
- mmu-miR-150-5p
- mmu-miR-466m-3p
- mmu-miR-3473a
- mmu-miR-696

microRNA set: positive regulation of mitochondrial DNA metabolic process (GO:1901860)
